microRNA set: NONHSAG046902
Species: Homo sapiens
Database: miEAA, NPInter precursor

microRNAs (1):
hsa-mir-222
